Disease: Childhood-onset spasticity with hyperglycinemia
Species: Homo sapiens
Database: Orphanet rare diseases and associated genes
Description: Childhood-onset spasticity with hyperglycinemia is a rare neurometabolic disease characterized by a childhood onset of progressive spastic ataxia associated with gait disturbances, hyperreflexia, extensor plantar responses and non-ketotic hyperglycinemia typically revealed by biochemical analysis. Additional signs of upper extremity spasticity, dysarthria, learning difficulties, poor concentration, nystagmus, optic atrophy and reduced visual acuity may also be associated.
Identifier: ORPHA:401866
Parent terms: is a Lipoic acid biosynthesis defect; is a Neurometabolic disease; is a Spastic ataxia

Associated genes (1):
- GLRX5 (glutaredoxin 5): disease-causing germline mutation(s), PMID:24334290 PMID:24777537
